Gene set: Astrovirus VA3 ORF1a
Species: Homo sapiens
Database: Enrichr library Virus-Host PPI P-HIPSTer 2020
Set type: human proteins that interact, or are predicted to interact, with a virus or viral protein
Resource: http://phipster.org/

Genes (19):
- FN1 (fibronectin 1)
- YWHAZ (tyrosine 3-monooxygenase/tryptophan 5-monooxygenase activation protein zeta)
- STAT1 (signal transducer and activator of transcription 1)
- EP300 (EP300 lysine acetyltransferase)
- YWHAG (tyrosine 3-monooxygenase/tryptophan 5-monooxygenase activation protein gamma)
- SFN (stratifin)
- YWHAQ (tyrosine 3-monooxygenase/tryptophan 5-monooxygenase activation protein theta)
- HTRA4 (HtrA serine peptidase 4)
- YWHAH (tyrosine 3-monooxygenase/tryptophan 5-monooxygenase activation protein eta)
- YWHAB (tyrosine 3-monooxygenase/tryptophan 5-monooxygenase activation protein beta)
- SRC (SRC proto-oncogene, non-receptor tyrosine kinase)
- APP (amyloid beta precursor protein)
- GRB2 (growth factor receptor bound protein 2)
- ATM (ATM serine/threonine kinase)
- YWHAE (tyrosine 3-monooxygenase/tryptophan 5-monooxygenase activation protein epsilon)
- STAT3 (signal transducer and activator of transcription 3)
- BRCA1 (BRCA1 DNA repair associated)
- F2 (coagulation factor II, thrombin)
- TP53 (tumor protein p53)
